GO term: DNA-methyltransferase activity
Species: Arabidopsis thaliana
Database: Gene Ontology annotations
Description: Catalysis of the transfer of a methyl group to a DNA molecule.
Identifier: GO:0009008
Synonyms: deoxyribonucleate methylase activity; deoxyribonucleate methyltransferase activity; deoxyribonucleic acid methylase activity; deoxyribonucleic acid methyltransferase activity; DNA methyltransferase activity; DNA transmethylase activity
Parent terms: is a methyltransferase activity; is a catalytic activity, acting on DNA
Child terms with annotated genes: DNA (cytosine-5-)-methyltransferase activity (9)
Aspect: molecular function
Evidence codes: IDA direct assay; IGI genetic interaction; IMP mutant phenotype

Genes annotated directly (2):
- AT1G19340 (Methyltransferase MT-A70 family protein): enables, IDA PMID:37944704
- DRM2 (domains rearranged methyltransferase 2): enables, IGI with CMT3, DRM1 PMID:17239600; IMP PMID:21212233

Further genes annotated to more specific terms (8):
AT4G08990, CMT1, CMT2, CMT3, DMT2, DRM1, MEE57, MET1
